# utilization of iron source: decreased (ferritin)

Organism: Candida albicans SC5314
Source: Candida Genome Database phenotype annotations

Genes whose perturbation gives this phenotype (1):
- ALS3 (adhesin ALS3): null, homozygous diploid, classical genetics PMID:19023418

Parent terms: is a utilization of iron source: decreased
